renal tubular transport disease
Homo sapiens, Harmonizome dataset DISEASES Text-mining Gene-Disease Association Evidence Scores

Set type: disease
Association: gene-disease associations from automated text-mining of biomedical literature
Measurement: association by text-mining

Genes (361):
KCNJ1, CLCNKB, SCNN1G, WNK4, SLC12A3, WNK1, BSND, REN, SLC12A1, ATP6V1B1, OSGEP, ATP6V0A4, SCNN1A, SCNN1B, SLC4A1, NR3C2, CA2, SLC4A4, CLCNKA, KLHL3, DNAH8, OCRL, CLCN5, CTNS, CUL3,
NEDD4L, CUBN, AVP, WNK3, CASR, FOXI1, AP1M1, PTH, LRP2, SLC12A7, OXSR1, SGK1, SLC26A4, ATP6V1C2, TSEN15, AQP2, SLC26A3, SLC12A2, INPP5A, NEDD4, INPP5E, RHCG, ATP12A, ATP4A, SLC2A2,
SCAMP2, MGAM, UMOD, CLDN16, KCNMA1, TALDO1, SLC4A9, SLC4A2, ATP6V1G3, SLC12A6, KCNJ10, KCNJ12, SLC4A8, SLC26A7, SLC5A2, FBXL4, SLC12A9, ALPG, ALPP, ALPL, TSEN34, ASIC2, UBE2S, DMBT1, WNK2,
ARHGAP1, KLHL2, TRPV5, NPPA, B2M, PRSS8, SLC26A6, HSD11B2, HNF1A, TRPM6, SLC12A8, TSEN2, SLC4A1AP, ACE, PC, POMC, ATP6V0A1, ALB, SLC4A5, UBE2K, ATP11A, SYTL5, CLCN4, SLC5A4, ATP6V0D2,
SLC9A3, INS, ALAD, AP1M2, CLCN3, FAH, CLDN8, ADD1, SEC24D, PRKN, AGT, ARHGEF25, ODF2, AVPR2, SLC12A5, EGF, SLC26A8, CLK1, SLC4A11, FXYD2, TLK2, HERC5, SLC22A2, CFTR, FGF23,
RHBG, EMP1, SLC34A3, KIF3B, SLC26A5, CBS, CYP11B2, USP8, EPB42, INPP5B, HSPG2, HPD, BGLAP, SRY, KCNK1, NPL, PIGA, CLCN7, SLC26A9, USP2, KCNK5, LHX8, CANX, SLC22A8, TSEN54,
MYO5B, JAG1, KNG1, CP, PHKA2, SLC26A2, RANGAP1, KIFBP, SGK3, ATP1B1, AQP1, FKBP9, FKBP7, SLC5A1, GALK1, FKBP3, ATP1A1, DCT, FKBP6, LGR4, WWP1, SLC39A8, ATP6AP2, LCN2, NR3C1,
CA12, DTNA, TRPV6, CLCN1, SLC7A7, SLC39A14, IGF1, GCG, BTG3, STK25, LYZ, CLTRN, FOXP2, GC, VPS33B, CA4, HEPACAM, TMPRSS3, BIN3, SLC3A1, ATP1A4, SLC6A19, FKBP2, GNB3, PIK3C2A,
SHPK, OGDH, ABCC9, FGD1, ANK1, KCNQ1, CALB1, FXR1, PCK2, KCNK6, ESPN, NPY1R, ADD3, UBTF, PHEX, TREH, SYVN1, PTER, SLC7A9, TSG101, NOS1, SLC2A1, ADRB2, TES, CST3,
GALE, HSD17B6, ANPEP, SLC34A1, HGS, COX4I1, SRRM1, SLC5A7, GALNT3, SYNPO, HNF1B, PRP4K, TMPRSS4, SHD, TLK1, APPL1, NPEPPS, HLA-G, CA1, IMPDH2, VAMP3, VDR, MAP4K5, FKBP10, PTGS2,
STK4, ADCY6, A4GALT, NOTCH2, TBK1, NOTCH2NLA, STYK1, KCNK2, GRB2, CASP4, KCNQ4, CLCN2, PRKD3, FNDC3A, PLK4, PDXP, SLC22A6, SLK, NR0B2, ARG2, SLC10A2, ETV5, SSB, NDRG2, NFIA,
COL1A1, HK1, IGLV7-43, KLKB1, MUL1, UNC13D, CA14, ABCC2, NFIB, ESRRA, PYGB, TMPO, PYGL, WNT11, FBXL20, PDXK, FURIN, RGS2, GSTP1, TRIM21, ATP7A, G6PC1, HOXB7, OR10K1, MB,
PEPD, NUMA1, GADD45G, HBB, PYGM, TCIRG1, HNF4A, IGLV3-9, WIPF2, ATP8B1, TRPC3, CDR1, TINAG, PDLIM1, LSS, BCS1L, PRKD1, PPP3CA, TF, HCK, PORCN, RAB27A, LIPC, ENPP1, RGS4,
KCNJ8, SLC10A1, APRT, SLC6A7, S100A4, RHAG, NPHS2, ACTB, FKBP5, GUSB, GPX3, GP1BA, NFIC, IMPDH1, NFIX, CYLD, IGF2R, DYNLT1, MARK2, ADSL, ABCC3, GYPA, PHKG2, ACTG1, GJB2,
PHKB, CSF3, GSR, GALT, AMBP, CYP7A1, CD79A, UNG, LAMP2, CACNA1S, AGXT
